Organism: Homo sapiens
Source: MSigDB 2026.2.Hs, Human Phenotype Ontology

Members (116):
- AGPAT2 (1-acylglycerol-3-phosphate O-acyltransferase 2)
- AIP (AHR interacting HSP90 co-chaperone)
- ASTL (astacin like metalloendopeptidase)
- BLM (BLM RecQ like helicase)
- BRWD1 (bromodomain and WD repeat domain containing 1)
- BSCL2 (BSCL2 lipid droplet biogenesis associated, seipin)
- BTG4 (BTG anti-proliferation factor 4)
- CCDC39 (coiled-coil domain 39 molecular ruler complex subunit)
- CCDC40 (coiled-coil domain 40 molecular ruler complex subunit)
- CCNO (cyclin O)
- CDC20 (cell division cycle 20)
- CDH23 (cadherin related 23)
- CFAP221 (cilia and flagella associated protein 221)
- CFAP298 (cilia and flagella associated protein 298)
- CFAP300 (cilia and flagella associated protein 300)
- CFAP74 (cilia and flagella associated protein 74)
- CHEK1 (checkpoint kinase 1)
- CLXN (calaxin)
- CYB5A (cytochrome b5 type A)
- CYP17A1 (cytochrome P450 family 17 subfamily A member 1)
- CYP19A1 (cytochrome P450 family 19 subfamily A member 1)
- DAW1 (dynein assembly factor with WD repeats 1)
- DHX37 (DEAH-box helicase 37)
- DNAAF1 (dynein axonemal assembly factor 1)
- DNAAF11 (dynein axonemal assembly factor 11)
- DNAAF19 (dynein axonemal assembly factor 19)
- DNAAF2 (dynein axonemal assembly factor 2)
- DNAAF3 (dynein axonemal assembly factor 3)
- DNAAF4 (dynein axonemal assembly factor 4)
- DNAAF5 (dynein axonemal assembly factor 5)
- DNAAF6 (dynein axonemal assembly factor 6)
- DNAH1 (dynein axonemal heavy chain 1)
- DNAH11 (dynein axonemal heavy chain 11)
- DNAH5 (dynein axonemal heavy chain 5)
- DNAH7 (dynein axonemal heavy chain 7)
- DNAH9 (dynein axonemal heavy chain 9)
- DNAI1 (dynein axonemal intermediate chain 1)
- DNAI2 (dynein axonemal intermediate chain 2)
- DNAJB13 (DnaJ heat shock protein family (Hsp40) member B13)
- DNAL1 (dynein axonemal light chain 1)
- DRC1 (dynein regulatory complex subunit 1)
- DRC2 (dynein regulatory complex subunit 2)
- DRC4 (dynein regulatory complex subunit 4)
- FBXO43 (F-box protein 43)
- FIGLA (folliculogenesis specific bHLH transcription factor)
- FOXJ1 (forkhead box J1)
- FOXL2 (forkhead box L2)
- GALT (galactose-1-phosphate uridylyltransferase)
- GAS2L2 (growth arrest specific 2 like 2)
- GATA4 (GATA binding protein 4)
- GGPS1 (geranylgeranyl diphosphate synthase 1)
- HSF2BP (heat shock transcription factor 2 binding protein)
- HYDIN (HYDIN axonemal central pair apparatus protein)
- KASH5 (KASH domain containing 5)
- KPNA7 (karyopherin subunit alpha 7)
- LRRC56 (leucine rich repeat containing 56)
- MAP3K1 (mitogen-activated protein kinase kinase kinase 1)
- MCIDAS (multiciliate differentiation and DNA synthesis associated cell cycle protein)
- MEI1 (meiotic double-stranded break formation protein 1)
- MEIOB (meiosis specific with OB-fold)
- MEN1 (menin 1)
- MGA (MAX dimerization protein MGA)
- MOS (MOS proto-oncogene, serine/threonine kinase)
- MSH4 (mutS homolog 4)
- MSH5 (mutS homolog 5)
- NEK10 (NIMA related kinase 10)
- NLRP2 (NLR family pyrin domain containing 2)
- NLRP5 (NLR family pyrin domain containing 5)
- NLRP7 (NLR family pyrin domain containing 7)
- NME5 (NME/NM23 family member 5)
- NME8 (NME/NM23 family member 8)
- NR0B1 (nuclear receptor subfamily 0 group B member 1)
- NR5A1 (nuclear receptor subfamily 5 group A member 1)
- ODAD1 (outer dynein arm docking complex subunit 1)
- ODAD2 (outer dynein arm docking complex subunit 2)
- ODAD3 (outer dynein arm docking complex subunit 3)
- ODAD4 (outer dynein arm docking complex subunit 4)
- OFD1 (OFD1 centriole and centriolar satellite protein)
- PABPC1L (poly(A) binding protein cytoplasmic 1 like)
- PADI6 (peptidyl arginine deiminase 6)
- PANX1 (pannexin 1)
- PATL2 (PAT1 homolog 2)
- PGR (progesterone receptor)
- POF1B (POF1B actin binding protein)
- PRLR (prolactin receptor)
- PSMC3IP (PSMC3 interacting protein)
- REC114 (REC114 meiotic recombination protein)
- RPGR (retinitis pigmentosa GTPase regulator)
- RSPH1 (radial spoke head component 1)
- RSPH3 (radial spoke head 3)
- RSPH4A (radial spoke head component 4A)
- RSPH9 (radial spoke head component 9)
- SOX9 (SRY-box transcription factor 9)
- SPAG1 (sperm associated antigen 1)
- SPATA22 (spermatogenesis associated 22)
- SPEF2 (sperm flagellar and cilia associated 2)
- SRY (sex determining region Y)
- STK36 (serine/threonine kinase 36)
- SYCP2L (synaptonemal complex protein 2 like)
- TLE6 (TLE family member 6, subcortical maternal complex member)
- TOP6BL (TOP6B like initiator of meiotic double strand breaks)
- TRIP13 (thyroid hormone receptor interactor 13)
- TTC12 (tetratricopeptide repeat domain 12)
- TUBA1C (tubulin alpha 1c)
- TUBA4A (tubulin alpha 4a)
- TUBB8 (tubulin beta 8 class VIII)
- VAMP7 (vesicle associated membrane protein 7)
- WEE2 (WEE2 oocyte meiosis inhibiting kinase)
- WT1 (WT1 transcription factor)
- WWOX (WW domain containing oxidoreductase)
- ZFP36L2 (ZFP36 like 2 zinc finger CCCH-type)
- ZFPM2 (zinc finger protein, FOG family member 2)
- ZMYND10 (zinc finger MYND-type containing 10)
- ZP1 (zona pellucida glycoprotein 1)
- ZP2 (zona pellucida glycoprotein 2)
- ZP3 (zona pellucida glycoprotein 3)

Gene list: HP_DECREASED_FERTILITY_IN_FEMALES
Decreased fertility in females
Exact source: HP:0000868
